Gene list: terminal O-glycans residues modification
Species: Homo sapiens
Database: Harmonizome dataset HumanCyc Pathways
Link: http://humancyc.org/HUMAN/NEW-IMAGE?type=PATHWAY&object=PWY-7434
Set type: pathway
Association: protein-pathway associations from curated pathways
Measurement: association by literature curation

Genes (11):
- GCNT2 (glucosaminyl (N-acetyl) transferase 2 (I blood group))
- ST8SIA2 (ST8 alpha-N-acetyl-neuraminide alpha-2,8-sialyltransferase 2)
- ST6GAL2 (ST6 beta-galactoside alpha-2,6-sialyltransferase 2)
- B4GALT3 (beta-1,4-galactosyltransferase 3)
- FUT9 (fucosyltransferase 9)
- B4GALT1 (beta-1,4-galactosyltransferase 1)
- B4GALT2 (beta-1,4-galactosyltransferase 2)
- GCNT3 (glucosaminyl (N-acetyl) transferase 3, mucin type)
- ST3GAL3 (ST3 beta-galactoside alpha-2,3-sialyltransferase 3)
- ST6GAL1 (ST6 beta-galactoside alpha-2,6-sialyltransferase 1)
- B3GNT1
